# embryonic forelimb morphogenesis

Organism: Homo sapiens
Source: miEAA, miRPathDB GO Biological process mature

microRNAs (6):
- hsa-miR-5003-5p
- hsa-miR-210-3p
- hsa-miR-497-5p
- hsa-miR-214-3p
- hsa-miR-34c-5p
- hsa-miR-21-5p
